Relations of Homo sapiens HNRNPM in curated interaction databases, through Pathway Commons (part 2 of 2)

HNRNPM interacts with PSME3 (BioGRID) [PMID 29934401]; PSPC1 (BioGRID) [PMID 35271311]; PTK6 (IntAct/BioGRID) [PMID 31980649]; PTP4A3 (IntAct/BioGRID) [PMID 17353931]; PTPN2 (IntAct/BioGRID) [PMID 30021884]; PUF60 (BioGRID) [PMID 22939629, 35831314]; PXN (BIND) [PMID 15163412]; RAB1A (BioGRID) [PMID 35831314]; RAB31 (BioGRID) [PMID 22939629]; RAB5A (IntAct/BioGRID) [PMID 31980649]; RAB5IF (IntAct) [PMID 17353931]; RALY (BioGRID) [PMID 22939629, 35831314]; RANBP2 (BioGRID) [PMID 22939629, 35831314]; RAP1A (BioGRID) [PMID 22939629]; RARA (BioGRID) [PMID 20431927, 35831314]; RB1CC1 (BioGRID) [PMID 34226595]; RBM14 (BioGRID) [PMID 22939629, 35271311]; RBM25 (BioGRID) [PMID 22939629]; RBM39 (BioGRID) [PMID 28302793]; RBM4 (IntAct/BioGRID) [PMID 22365833]; RBM45 (IntAct/BioGRID) [PMID 26979993]; RBM4B (IntAct/BioGRID/HPRD) [PMID 16189514]; RBM8A (BioGRID) [PMID 22939629]; RBMX (BioGRID) [PMID 22939629, 35271311]; RBX1 (BioGRID) [PMID 30349055].
HNRNPM interacts with RC3H1 (BioGRID) [PMID 23663784, 30209976]; RC3H2 (BioGRID) [PMID 23663784, 30209976]; RCC1 (BioGRID) [PMID 22939629]; RCC2 (BioGRID) [PMID 22939629]; RCHY1 (BioGRID) [PMID 34091597]; RECQL4 (BioGRID) [PMID 29229926]; RELA (IntAct) [PMID 14743216]; REST (BioGRID) [PMID 27976729]; RFC4 (BioGRID) [PMID 22863883]; RFXANK (IntAct/BioGRID) [PMID 17353931]; RIN3 (BioGRID) [PMID 32552912]; RIOK1 (BioGRID) [PMID 21081503]; RMND5A (BioGRID) [PMID 29911972]; RNF113A (BioGRID) [PMID 35819319]; RNF123 (BioGRID) [PMID 29676528]; RNF168 (BioGRID) [PMID 27558965]; RNF4 (BioGRID) [PMID 29180619, 32521226]; RNF43 (BioGRID) [PMID 34702444]; RNPS1 (BioGRID) [PMID 22939629]; RPA1 (BioGRID) [PMID 24332808]; RPA2 (BioGRID) [PMID 24332808]; RPA3 (BioGRID) [PMID 24332808]; RPL10 (BioGRID) [PMID 22939629]; RPL10A (BioGRID) [PMID 22939629]; RPL11 (BioGRID) [PMID 22939629].
HNRNPM interacts with RPL12 (BioGRID) [PMID 22939629]; RPL14 (BioGRID) [PMID 22939629]; RPL18 (BioGRID) [PMID 22939629]; RPL18A (BioGRID) [PMID 22939629]; RPL19 (BioGRID) [PMID 22863883, 22939629]; RPL22 (BioGRID) [PMID 22939629]; RPL23 (BioGRID) [PMID 22939629]; RPL23A (BioGRID) [PMID 22939629]; RPL26L1 (BioGRID) [PMID 22863883]; RPL27 (BioGRID) [PMID 22863883]; RPL30 (BioGRID) [PMID 22939629]; RPL31 (BioGRID) [PMID 22939629]; RPL5 (BioGRID) [PMID 22939629]; RPL6 (BioGRID) [PMID 22939629]; RPL7 (IntAct/BioGRID) [PMID 22939629, 30021884]; RPL7A (BioGRID) [PMID 22939629]; RPLP0 (BioGRID) [PMID 22939629]; RPLP0P6 (BioGRID) [PMID 22939629]; RPN1 (IntAct) [PMID 28877994]; RPRD1B (IntAct) [PMID 28877994]; RPS11 (BioGRID) [PMID 22939629]; RPS13 (BioGRID) [PMID 22939629]; RPS14 (BioGRID) [PMID 22939629]; RPS15A (BioGRID) [PMID 22939629]; RPS16 (BioGRID) [PMID 22939629].
HNRNPM interacts with RPS2 (BioGRID) [PMID 22939629]; RPS21 (BioGRID) [PMID 22939629]; RPS23 (BioGRID) [PMID 22939629]; RPS24 (BioGRID) [PMID 22939629]; RPS25 (BioGRID) [PMID 22939629]; RPS26 (BioGRID) [PMID 22939629]; RPS28 (BioGRID) [PMID 22939629]; RPS4X (BioGRID) [PMID 22939629]; RPS5 (BioGRID) [PMID 22939629]; RPS6 (BioGRID) [PMID 22939629]; RPS6KA3 (IntAct/BioGRID) [PMID 31980649]; RPS6KB2 (BioGRID) [PMID 25324306]; RPS7 (BioGRID) [PMID 22939629]; RPS8 (BioGRID) [PMID 22939629]; RPSA (IntAct/BioGRID) [PMID 22939629, 28877994]; RRBP1 (IntAct/BioGRID) [PMID 22939629, 28877994]; RRP1B (IntAct) [PMID 20926688]; RRP7A (BioGRID) [PMID 22939629]; RRS1 (BioGRID) [PMID 22939629]; RSPRY1 (IntAct) [PMID 28877994]; RTCB (BioGRID) [PMID 22863883, 26344197]; RTN4 (BioGRID) [PMID 22939629]; RUFY1 (BioGRID) [PMID 36282215]; RUNX1 (BioGRID) [PMID 28533407]; S100P (BioGRID) [PMID 33961781].
HNRNPM interacts with SAFB (IntAct) [PMID 28877994]; SAMM50 (BioGRID) [PMID 22939629]; SBDS (BioGRID) [PMID 19602484]; SCARNA22 (BioGRID) [PMID 22751105]; SDC4 (IntAct) [PMID 28877994]; SEC13 (IntAct) [PMID 28877994]; SEC16A (IntAct/BioGRID) [PMID 26496610]; SEC23A (IntAct) [PMID 28877994]; SEC23B (IntAct) [PMID 28877994]; SEC24C (IntAct) [PMID 28877994]; SEC62 (BioGRID) [PMID 32788342]; SEH1L (IntAct) [PMID 28877994]; SEMA3D (IntAct/BioGRID) [PMID 30021884]; SEMA7A (IntAct) [PMID 28877994]; SEPHS1 (IntAct) [PMID 28877994]; SEPTIN2 (IntAct/BioGRID) [PMID 22939629, 28877994]; SEPTIN7 (IntAct) [PMID 28877994]; SEPTIN9 (BioGRID) [PMID 35831314]; SERPINH1 (IntAct/BioGRID) [PMID 28877994, 35831314]; SET (IntAct) [PMID 28877994]; SETD1A (IntAct) [PMID 28877994]; SF1 (IntAct/BioGRID) [PMID 28877994, 35831314]; SF3A1 (BioGRID) [PMID 22939629, 35831314]; SF3A2 (BioGRID) [PMID 35831314]; SF3A3 (BioGRID) [PMID 35831314].
HNRNPM interacts with SF3B1 (BioGRID) [PMID 22939629]; SF3B2 (BioGRID) [PMID 35831314]; SF3B3 (BioGRID) [PMID 22939629]; SF3B4 (BioGRID) [PMID 35831314]; SFN (BioGRID) [PMID 17361185]; SFPQ (IntAct/BioGRID) [PMID 22939629, 28877994]; SGF29 (IntAct) [PMID 28877994]; SGK1 (IntAct) [PMID 17353931]; SGTA (IntAct) [PMID 28877994]; SH3BGRL (IntAct/BioGRID) [PMID 31980649]; SH3GL1 (IntAct) [PMID 28877994]; SH3KBP1 (IntAct) [PMID 28877994]; SHKBP1 (IntAct) [PMID 28877994]; SHMT2 (BioGRID) [PMID 22658674]; SIPA1L3 (IntAct) [PMID 28877994]; SIRT6 (BioGRID) [PMID 34244565]; SKI (BioGRID) [PMID 25670202]; SLBP (IntAct) [PMID 28877994]; SLC25A24 (BioGRID) [PMID 22939629]; SLFN11 (BioGRID) [PMID 33536335]; SLU7 (BioGRID) [PMID 35831314]; SMARCA5 (BioGRID) [PMID 22939629]; SMARCAD1 (BioGRID) [PMID 21549307]; SMARCB1 (IntAct/BioGRID) [PMID 27229929]; SMC3 (BioGRID) [PMID 22939629].
HNRNPM interacts with SMC4 (BioGRID) [PMID 35831314]; SMN1 (IntAct) [PMID 28877994]; SMN2 (IntAct) [PMID 28877994]; SMTN (IntAct) [PMID 28877994]; SNAI1 (BioGRID) [PMID 29331416]; SND1 (BioGRID) [PMID 22939629]; SNIP1 (BioGRID) [PMID 30404004]; SNRNP200 (BioGRID) [PMID 35831314]; SNRNP70 (IntAct/BioGRID) [PMID 28877994, 29802200, 35831314]; SNRPA (BioGRID) [PMID 35271311, 35831314]; SNRPA1 (BioGRID) [PMID 22939629, 35831314]; SNRPB (BioGRID) [PMID 35271311]; SNRPB2 (BioGRID) [PMID 35831314]; SNRPC (BioGRID) [PMID 35271311]; SNRPD1 (BioGRID) [PMID 22939629]; SNRPD3 (BioGRID) [PMID 22939629]; SNU13 (BioGRID) [PMID 22939629]; SNW1 (IntAct/BioGRID) [PMID 20467437, 28877994, 35831314]; SNX9 (IntAct) [PMID 28877994]; SON (BioGRID) [PMID 22939629]; SORBS1 (IntAct) [PMID 28877994]; SORBS2 (IntAct) [PMID 28877994]; SOX2 (BioGRID) [PMID 21280222, 35158098]; SP140 (BioGRID) [PMID 31753913]; SPINT1 (IntAct) [PMID 28877994].
HNRNPM interacts with SPOP (BioGRID) [PMID 32905556]; SPRTN (BioGRID) [PMID 33567341]; SPTAN1 (IntAct) [PMID 28877994]; SPTBN1 (IntAct) [PMID 28877994]; SQSTM1 (IntAct) [PMID 28877994]; SRC (IntAct) [PMID 28877994]; SRPK1 (IntAct/BioGRID) [PMID 25852190, 35831314]; SRPK2 (IntAct/BioGRID) [PMID 23602568]; SRPK3 (IntAct/BioGRID) [PMID 23602568]; SRRM1 (BioGRID) [PMID 16159877]; SRRM2 (IntAct/BioGRID) [PMID 16159877, 22939629, 28877994]; SRRT (IntAct/BioGRID) [PMID 22939629, 28877994]; SRSF1 (BioGRID) [PMID 22939629]; SRSF2 (IntAct) [PMID 20467437]; SRSF3 (BioGRID) [PMID 22939629]; SRSF5 (BioGRID) [PMID 22939629]; SSR1 (IntAct/BioGRID) [PMID 22939629, 28877994]; SSRP1 (BioGRID) [PMID 35271311]; STAT3 (BioGRID) [PMID 21988832]; STAU1 (BioGRID) [PMID 23125841, 30948266]; STIP1 (BioGRID) [PMID 33239621]; STOM (BioGRID) [PMID 22939629]; STOML2 (IntAct) [PMID 28877994]; STON2 (IntAct) [PMID 28877994]; SUMO2 (BioGRID) [PMID 32786267].
HNRNPM interacts with SUPT16H (BioGRID) [PMID 22939629]; SWSAP1 (IntAct) [PMID 31665741]; SYNCRIP (BioGRID) [PMID 22939629, 35831314]; TADA2A (BioGRID) [PMID 20508642]; TAF15 (BioGRID) [PMID 29884807, 35831314]; TANK (IntAct) [PMID 14743216]; TARDBP (BioGRID) [PMID 20020773, 35831314]; TBK1 (IntAct) [PMID 14743216]; TBX5 (BioGRID) [PMID 35182466]; TCERG1 (BioGRID) [PMID 15456888, 22939629]; TCP1 (BioGRID) [PMID 35831314]; TEKT4 (IntAct/BioGRID) [PMID 25416956]; TFCP2 (BioGRID) [PMID 31501420]; TFIP11 (BioGRID) [PMID 35831314]; THRAP3 (BioGRID) [PMID 22939629]; TIMM9 (BioGRID) [PMID 22939629]; TIPARP (BioGRID) [PMID 35439318]; TLN1 (BioGRID) [PMID 35831314]; TMOD3 (BioGRID) [PMID 35831314]; TMPO (BioGRID) [PMID 28902428]; TNF (BioGRID) [PMID 27545878]; TNFAIP8L1 (BioGRID) [PMID 35152003]; TNFRSF10D (IntAct) [PMID 17353931]; TNIP2 (BioGRID) [PMID 27609421]; TNKS (IntAct/BioGRID) [PMID 35044719].
HNRNPM interacts with TNPO1 (IntAct/DIP) [PMID 17435768]; TOMM70 (BioGRID) [PMID 22939629]; TOP1 (BioGRID) [PMID 22939629, 35271311]; TOP3B (BioGRID) [PMID 34709727]; TOPORS (BioGRID) [PMID 17803295]; TOR1AIP1 (BioGRID) [PMID 22939629]; TP53 (BioGRID) [PMID 23443559, 25144556, 32807901]; TPR (BioGRID) [PMID 35831314]; TPT1 (IntAct) [PMID 27607350]; TRA2A (BioGRID) [PMID 22939629]; TRA2B (BioGRID) [PMID 35831314]; TRAF1 (IntAct/BioGRID) [PMID 32296183]; TRIM23 (BioGRID) [PMID 35844135]; TRIM24 (BioGRID) [PMID 35803934]; TRIM28 (BioGRID) [PMID 29955894]; TRIM31 (BioGRID) [PMID 34650049]; TRIM33 (BioGRID) [PMID 36261009]; TRIM50 (BioGRID) [PMID 28431233]; TRIM67 (BioGRID) [PMID 36215168]; TSC1 (IntAct/BioGRID) [PMID 21653829]; TSC22D1 (IntAct/BioGRID) [PMID 17353931]; TSGA10 (IntAct/BioGRID) [PMID 32296183]; U2AF1 (BioGRID) [PMID 20467437, 22939629]; U2AF2 (BioGRID) [PMID 20467437, 22939629, 26641092, 35831314]; UBA1 (BioGRID) [PMID 35831314].
HNRNPM interacts with UBAC2 (IntAct/BioGRID) [PMID 22119785]; UBC (BioGRID) [PMID 16196087, 23314748]; UBE2I (BioGRID) [PMID 15561718, 19596686]; UBE2O (BioGRID) [PMID 36273042]; UBL4A (BioGRID) [PMID 23246001]; UBQLN2 (BioGRID) [PMID 30442662]; UFL1 (BioGRID) [PMID 32807901]; UQCR10 (BioGRID) [PMID 22939629]; UQCRC2 (BioGRID) [PMID 26344197]; USP11 (BioGRID) [PMID 33567341]; USP13 (BioGRID) [PMID 33334891]; USP14 (BioGRID) [PMID 30425250]; USP22 (BioGRID) [PMID 35449157]; USP7 (BioGRID) [PMID 36243803]; USP9X (IntAct/BioGRID) [PMID 30021884]; VAT1 (BioGRID) [PMID 35831314]; VCAM1 (IntAct/BioGRID) [PMID 19738201, 22623428]; VHL (BioGRID) [PMID 21942715]; VRK1 (BioGRID) [PMID 28927264]; VRK3 (BioGRID) [PMID 28927264]; VTN (BioGRID) [PMID 22939629]; WARS1 (BioGRID) [PMID 35831314]; WDR5 (BioGRID) [PMID 33022573]; WDR76 (BioGRID) [PMID 31353912]; WDR77 (IntAct/BioGRID) [PMID 22365833].
HNRNPM interacts with WEE2-AS1 (BioGRID) [PMID 36123327]; WWP2 (BioGRID) [PMID 31048545]; XPO1 (BioGRID) [PMID 26673895]; YAP1 (BioGRID) [PMID 31501420]; YWHAG (HPRD) [PMID 15324660]; ZBTB18 (IntAct) [PMID 35800763]; ZBTB7A (BioGRID) [PMID 26446488]; ZC3H18 (IntAct/BioGRID) [PMID 29298432]; ZEB1 (BioGRID) [PMID 34462429]; ZFP36L2 (BioGRID) [PMID 29449217]; ZFYVE21 (BioGRID) [PMID 20890123]; ZMYND8 (BioGRID) [PMID 25593309]; ZNF207 (IntAct/BioGRID) [PMID 22365833]; ZNF326 (BioGRID) [PMID 22939629]; ZNF746 (BioGRID) [PMID 25315684]; ZRANB1 (BioGRID) [PMID 35944360]; ZUP1 (BioGRID) [PMID 29563501].
HNRNPM is in a complex with ACTA2 (CORUM) [PMID 12777385]; ACTG2 (CORUM) [PMID 12777385]; ALYREF (CORUM) [PMID 11991638]; AQR (CORUM) [PMID 11991638]; BRIX1 (CORUM) [PMID 12777385]; CACTIN (CORUM) [PMID 11991638]; CDC40 (CORUM) [PMID 11991638]; CDC5L (CORUM) [PMID 11991638]; CRNKL1 (CORUM) [PMID 11991638]; CWC15 (CORUM) [PMID 11991638]; CWC22 (CORUM) [PMID 11991638]; CWC27 (CORUM) [PMID 11991638]; DDX1 (CORUM) [PMID 15531877]; DDX17 (CORUM) [PMID 15531877]; DDX21 (CORUM) [PMID 12777385]; DDX23 (CORUM) [PMID 11991638]; DDX3X (CORUM) [PMID 15531877]; DDX41 (CORUM) [PMID 11991638]; DDX5 (CORUM) [PMID 11991638, 15531877]; DGCR8 (CORUM) [PMID 15531877]; DHX15 (CORUM) [PMID 15531877]; DHX35 (CORUM) [PMID 11991638]; DHX38 (CORUM) [PMID 11991638]; DHX8 (CORUM) [PMID 11991638]; DHX9 (CORUM) [PMID 12777385].
HNRNPM is in a complex with DROSHA (CORUM) [PMID 15531877]; EBNA1BP2 (CORUM) [PMID 12777385]; EEF1A1 (CORUM) [PMID 12777385]; EEF2 (CORUM) [PMID 12777385]; EFTUD2 (CORUM) [PMID 11991638]; EIF4A3 (CORUM) [PMID 11991638]; ESS2 (CORUM) [PMID 11991638]; EWSR1 (CORUM) [PMID 15531877]; FBL (CORUM) [PMID 12777385]; FRG1 (CORUM) [PMID 11991638]; FUS (CORUM) [PMID 15531877]; GNL3 (CORUM) [PMID 12777385]; GPATCH1 (CORUM) [PMID 11991638]; H1-10 (CORUM) [PMID 12777385]; H1-3 (CORUM) [PMID 12777385]; H2BC14 (CORUM) [PMID 12777385]; HNRNPA1 (CORUM) [PMID 11991638, 12777385]; HNRNPA2B1 (CORUM) [PMID 11991638]; HNRNPA3 (CORUM) [PMID 11991638]; HNRNPC (CORUM) [PMID 11991638]; HNRNPDL (CORUM) [PMID 15531877]; HNRNPF (CORUM) [PMID 11991638]; HNRNPH1 (CORUM) [PMID 11991638, 15531877]; HNRNPK (CORUM) [PMID 11991638]; HNRNPR (CORUM) [PMID 11991638].
HNRNPM is in a complex with HNRNPU (CORUM) [PMID 11991638, 12777385, 15531877]; HNRNPUL1 (CORUM) [PMID 15531877]; IGF2BP1 (CORUM) [PMID 12777385]; ILF2 (CORUM) [PMID 12777385, 15531877]; ILF3 (CORUM) [PMID 12777385, 15531877]; ISY1 (CORUM) [PMID 11991638]; LSM2 (CORUM) [PMID 11991638]; LSM3 (CORUM) [PMID 11991638]; LUC7L2 (CORUM) [PMID 12777385]; LYAR (CORUM) [PMID 12777385]; MAGOH (CORUM) [PMID 11991638]; MTREX (CORUM) [PMID 11991638]; MYBBP1A (CORUM) [PMID 12777385]; NAP1L1 (CORUM) [PMID 12777385]; NCL (CORUM) [PMID 12777385]; NOLC1 (CORUM) [PMID 12777385]; NOP56 (CORUM) [PMID 12777385]; NOP58 (CORUM) [PMID 12777385]; NPM1 (CORUM) [PMID 12777385]; PABPC1 (CORUM) [PMID 11991638]; PLRG1 (CORUM) [PMID 11991638]; PNN (CORUM) [PMID 11991638]; PPIE (CORUM) [PMID 11991638]; PPIL1 (CORUM) [PMID 11991638]; PPIL3 (CORUM) [PMID 11991638].
HNRNPM is in a complex with PPWD1 (CORUM) [PMID 11991638]; PRP4K (CORUM) [PMID 11991638]; PRPF19 (CORUM) [PMID 11991638]; PRPF6 (CORUM) [PMID 11991638]; PRPF8 (CORUM) [PMID 11991638]; PWP1 (CORUM) [PMID 12777385]; RALY (CORUM) [PMID 11991638, 15531877]; RBM22 (CORUM) [PMID 11991638]; RBM28 (CORUM) [PMID 12777385]; RBM8A (CORUM) [PMID 11991638]; RBMX (CORUM) [PMID 11991638]; RPL10 (CORUM) [PMID 12777385]; RPL10A (CORUM) [PMID 12777385]; RPL11 (CORUM) [PMID 12777385]; RPL12 (CORUM) [PMID 12777385]; RPL13 (CORUM) [PMID 12777385]; RPL13A (CORUM) [PMID 12777385]; RPL14 (CORUM) [PMID 12777385]; RPL15 (CORUM) [PMID 12777385]; RPL17 (CORUM) [PMID 12777385]; RPL18 (CORUM) [PMID 12777385]; RPL18A (CORUM) [PMID 12777385]; RPL19 (CORUM) [PMID 12777385]; RPL21 (CORUM) [PMID 12777385]; RPL22 (CORUM) [PMID 12777385].
HNRNPM is in a complex with RPL23 (CORUM) [PMID 12777385]; RPL23A (CORUM) [PMID 12777385]; RPL24 (CORUM) [PMID 12777385]; RPL26 (CORUM) [PMID 12777385]; RPL27 (CORUM) [PMID 12777385]; RPL27A (CORUM) [PMID 12777385]; RPL28 (CORUM) [PMID 12777385]; RPL29 (CORUM) [PMID 12777385]; RPL3 (CORUM) [PMID 12777385]; RPL30 (CORUM) [PMID 12777385]; RPL31 (CORUM) [PMID 12777385]; RPL32 (CORUM) [PMID 12777385]; RPL35 (CORUM) [PMID 12777385]; RPL35A (CORUM) [PMID 12777385]; RPL36 (CORUM) [PMID 12777385]; RPL36A (CORUM) [PMID 12777385]; RPL37A (CORUM) [PMID 12777385]; RPL39 (CORUM) [PMID 12777385]; RPL4 (CORUM) [PMID 12777385]; RPL5 (CORUM) [PMID 12777385]; RPL6 (CORUM) [PMID 12777385]; RPL7 (CORUM) [PMID 12777385]; RPL7A (CORUM) [PMID 12777385]; RPL8 (CORUM) [PMID 12777385]; RPL9 (CORUM) [PMID 12777385].
HNRNPM is in a complex with RPL9P7 (CORUM) [PMID 12777385]; RPL9P8 (CORUM) [PMID 12777385]; RPLP0 (CORUM) [PMID 12777385]; RPLP1 (CORUM) [PMID 12777385]; RPLP2 (CORUM) [PMID 12777385]; RPS11 (CORUM) [PMID 12777385]; RPS12 (CORUM) [PMID 12777385]; RPS13 (CORUM) [PMID 12777385]; RPS14 (CORUM) [PMID 12777385]; RPS15 (CORUM) [PMID 12777385]; RPS15A (CORUM) [PMID 12777385]; RPS16 (CORUM) [PMID 12777385]; RPS17 (CORUM) [PMID 12777385]; RPS18 (CORUM) [PMID 12777385]; RPS2 (CORUM) [PMID 12777385]; RPS23 (CORUM) [PMID 12777385]; RPS24 (CORUM) [PMID 12777385]; RPS29 (CORUM) [PMID 12777385]; RPS3A (CORUM) [PMID 12777385]; RPS6 (CORUM) [PMID 12777385]; RPS7 (CORUM) [PMID 12777385]; RPS8 (CORUM) [PMID 12777385]; RPS9 (CORUM) [PMID 12777385]; RSL1D1 (CORUM) [PMID 12777385]; SART1 (CORUM) [PMID 11991638].
HNRNPM is in a complex with SCYL2 (CORUM) [PMID 12777385]; SF3A1 (CORUM) [PMID 11991638]; SF3A2 (CORUM) [PMID 11991638]; SF3A3 (CORUM) [PMID 11991638]; SF3B1 (CORUM) [PMID 11991638]; SF3B2 (CORUM) [PMID 11991638]; SF3B3 (CORUM) [PMID 11991638]; SLC25A5 (CORUM) [PMID 12777385]; SLU7 (CORUM) [PMID 11991638]; SNRNP200 (CORUM) [PMID 11991638]; SNRNP40 (CORUM) [PMID 11991638]; SNRPA1 (CORUM) [PMID 11991638]; SNRPB (CORUM) [PMID 11991638]; SNRPB2 (CORUM) [PMID 11991638]; SNRPD1 (CORUM) [PMID 11991638]; SNRPD2 (CORUM) [PMID 11991638]; SNRPD3 (CORUM) [PMID 11991638]; SNRPE (CORUM) [PMID 11991638]; SNRPF (CORUM) [PMID 11991638]; SNRPG (CORUM) [PMID 11991638]; SNU13 (CORUM) [PMID 12777385]; SNW1 (CORUM) [PMID 11991638]; SRP14 (CORUM) [PMID 12777385]; SRPK1 (CORUM) [PMID 12777385, 15531877]; SRRM1 (CORUM) [PMID 11991638].
HNRNPM is in a complex with SRRM2 (CORUM) [PMID 11991638]; SRSF1 (CORUM) [PMID 11991638]; SYF2 (CORUM) [PMID 11991638]; SYNCRIP (CORUM) [PMID 11991638]; TAF15 (CORUM) [PMID 15531877]; TARDBP (CORUM) [PMID 15531877]; TCOF1 (CORUM) [PMID 12777385]; TFIP11 (CORUM) [PMID 11991638]; TOP1 (CORUM) [PMID 12777385]; TUBA1A (CORUM) [PMID 12777385]; TUBB1 (CORUM) [PMID 12777385]; TUFM (CORUM) [PMID 12777385]; U2AF1 (CORUM) [PMID 11991638, 12777385]; U2AF2 (CORUM) [PMID 12777385]; WDR83 (CORUM) [PMID 11991638]; XAB2 (CORUM) [PMID 11991638]; YBX1 (CORUM) [PMID 12777385]; ZCCHC8 (CORUM) [PMID 11991638].